# regulation of protein localization to chromatin

Organism: Nakaseomyces glabratus CBS 138
Source: Gene Ontology annotations
Aspect: biological process
Evidence codes: IEA electronic annotation

Any process that modulates the frequency, rate or extent of protein localization to chromatin.

Genes annotated directly (1):
- CAGL0K00605g: acts upstream of or within, IEA

Identifier: GO:1905634
Synonyms: regulation of protein localisation to chromatin
Parent terms: is a regulation of protein localization
Regulates: regulates protein localization to chromatin
